Organism: Homo sapiens
Source: Rat Genome Database disease ontology annotations
Evidence codes: EXP inferred from experiment; IDA direct assay; ISO sequence orthology

Genes annotated directly (10):
- CCR2 (C-C motif chemokine receptor 2): ISO PMID:22848538
- CCR3 (C-C motif chemokine receptor 3): ISO PMID:21945903
- CD80 (CD80 molecule): ISO PMID:22068168
- IL10 (interleukin 10): EXP from CTD PMID:27580383
- IL17A (interleukin 17A): ISO PMID:18536735
- ITGAM (integrin subunit alpha M): EXP from CTD PMID:10647630
- P2RX7 (purinergic receptor P2X 7): EXP from CTD PMID:36157120
- SERPINA1 (serpin family A member 1): treatment, IDA PMID:23835442
- TLR2 (toll like receptor 2): ISO PMID:18266231
- TLR4 (toll like receptor 4): ISO PMID:17255219; ISO PMID:18266231

Disease: ileitis
An inflammatory bowel disease characterized by inflammation located in ileum, has symptom diarrhea, has symptom abdominal pain, often in the right lower quadrant, has symptom weight loss.
Identifier: DOID:0060189
Synonyms: Crohn's ileitis
Parent terms: is a Crohn's disease; is a Ileal Diseases; is a Enteritis
